# hyperresponsive to tactile stimuli

Organism: Mus musculus
Source: Mouse Genome Informatics, Mammalian Phenotype annotations of single-gene genotypes

exaggerated reflex action normally induced by touch or pain

Genes whose perturbation gives this phenotype (13):
- Grm7 (glutamate receptor, metabotropic 7): Grm7<m1Btlr>/Grm7<m1Btlr>
- Gabbr1 (gamma-aminobutyric acid type B receptor subunit 1): Gabbr1<tm1Bet>/Gabbr1<tm1Bet> PMID:11498050
- Pitx3 (paired-like homeodomain transcription factor 3): Pitx3<eyl>/Pitx3<eyl> PMID:20033184
- Serpina3n (serine (or cysteine) peptidase inhibitor, clade A, member 3N): Serpina3n<tm1.2Lbrl>/Serpina3n<tm1.2Lbrl> PMID:25915831
- Gabbr2 (gamma-aminobutyric acid type B receptor subunit 2): Gabbr2<tm1Bet>/Gabbr2<tm1Bet> PMID:15240800
- sps (spontaneous seizure): sps/sps
- Smn1 (survival motor neuron 1): Smn1<tm5(Smn1/SMN2)Mrph>/Smn1<tm5(Smn1/SMN2)Mrph> PMID:22802075
- Gabrr1 (gamma-aminobutyric acid type A receptor subunit rho 1): Gabrr1<tm1Llu>/Gabrr1<tm1Llu> PMID:12970343
- Asic3 (acid-sensing ion channel 3): Asic3<tm1Pig>/Asic3<tm1Pig> PMID:12060708
- Cd274 (CD274 antigen): Cd274<tm1Lpc>/Cd274<tm1Lpc> PMID:20051242
- Ptprg (protein tyrosine phosphatase receptor type G): Ptprg<tm1Shar>/Ptprg<tm1Shar> PMID:16782895
- Tlr2 (toll-like receptor 2): Tlr2<tm1Aki>/Tlr2<tm1Aki> PMID:17355971
- Kcnd2 (potassium voltage-gated channel, Shal-related family, member 2): Kcnd2<tm1Jmn>/Kcnd2<tm1Jmn> PMID:16600858

Identifier: MP:0002738
Synonyms: tactile hyperalgesia
Parent terms: is a abnormal response to tactile stimuli; is a hyperalgesia
